Organism: Mus musculus
Source: Enrichr library MGI Mammalian Phenotype Level 4 2024
Set type: genes associated with a phenotype
Resource: http://www.informatics.jax.org/

Genes (94):
Soat1, Lep, Sptlc1, Plin5, Lpin1, Scd1, Lama2, Irs1, Cers1, Cd44, Fads1, Grhl3, Abca2, Npc1, Cacna1b, Daglb, Alox12b, Snrk, Smpd3, Atxn2, Lepr, Bhmt, Lipa, Mttp, Mstn,
Dgat2, Prkab1, Nr1h2, Sgms2, Tlr4, Lipe, Lrrk2, Eci1, Acot13, Dgkb, Neu4, Apoe, Gpx1, Cers3, Pex7, Ptpn11, Chkb, Abcg4, Cd36, Scarb1, Plvap, Dagla, Alppl2, Echs1, Asah2, Slc27a1,
Slc27a5, Psap, Npc2, Galc, Abhd5, Abcg1, Pemt, Ppard, Ffar4, Abhd6, Ugt8a, Hsd17b4, Fa2h, Fabp1, Far2, Prxl2b, Scp2, Dhcr7, Aloxe3, Acer1, Gba2, Helz2, Creb3, Sgms1, Bmal1,
Apoc1, Csf2, Sptlc2, Pon3, Edaradd, Pikfyve, Cav1, Il10, Cpt1c, Cyp11a1, Pld2, Gk5, Adipoq, Agps, Lcat, Pla2g4e, Fgf21, Ephx2

Gene set: Abnormal Lipid Level MP:0001547
